mucopolysaccharidosis III
Saccharomyces cerevisiae S288C, Alliance of Genome Resources disease annotations

A mucopolysaccharidosis characterized by a deficiency of the lysosomal enzyme resulting in incomplete breakdown of the heparan sulfate sugar chain.

Identifier: DOID:12801
Synonyms: acetyl CoA:alpha glucosaminide N-acetyltransferase deficiency; heparan sulfate sulfatase deficiency; Mucopolysaccharidosis 3; mucopolysaccharidosis, MPS-III; N-acetyl-alpha-D-glucosaminidase deficiencies; N Acetyl alpha D Glucosaminidase Deficiency
Parent terms: is a mucopolysaccharidosis
Evidence codes: IEA electronic annotation

Associated genes (1):
- CAB4 (putative pantetheine-phosphate adenylyltransferase): implicated via orthology, IEA based on COASY (Hsa)
